cardiocyte differentiation
Bos taurus, Gene Ontology annotations

The process in which a relatively unspecialized cell acquires the specialized structural and/or functional features of a cell that will form part of the cardiac organ of an individual.

Identifier: GO:0035051
Synonyms: cardiac cell differentiation; heart cell differentiation
Parent terms: is a cell differentiation; part of heart development
Child terms with annotated genes: cardiac septum cell differentiation (1); cardiac endothelial cell differentiation (1); cardioblast differentiation (7); cardiac cell development (22); cardiac muscle cell differentiation (28); cardiac cell fate commitment (2); cardiac vascular smooth muscle cell differentiation (3); cardiac neural crest cell differentiation involved in heart development (4); endocardial cushion cell differentiation (1)
Aspect: biological process
Evidence codes: IEA electronic annotation; ISS sequence or structural similarity

Genes annotated directly (2):
- MYOCD (myocardin): involved in, IEA
- MEF2C (myocyte enhancer factor 2C): involved in, ISS

Further genes annotated to more specific terms (38):
PRICKLE1 IRX3 ECE2 NKX2-6 MYH11 SHOX2 ADPRHL1 ALPK2 BMP4 TCAP NEBL SRF EDNRA CBY1 CXADR JAG1 KDM6B ACTN2 MAML1 TGFB2 SIK1 MESP1 ALPK3 PDGFRB HAND2
BMP10 NOTCH1 LRRC10 GREM1 EDN1 MTOR A0A3Q1NI96 PROX1 ASB2 SOX17 GATA6 CSRP3 TBX2
